# ABalppapp

Organism: Caenorhabditis elegans
Source: WormBase anatomy annotations

embryonic cell

Genes expressed here (6):
- cnd-1 (Neurogenic differentiation factor 1): WBPaper00040986; WBPaper00031983
- egl-18 (Putative transcription factor egl-18): WBPaper00004833
- elt-6 (Transcription factor elt-6): WBPaper00040986; WBPaper00004833
- hcp-3 (Histone H3-like centromeric protein hcp-3): uncertain, WBPaper00005281
- hlh-2 (Helix-loop-helix protein hlh-2): WBPaper00002826
- pes-1 (Forkhead box protein pes-1): WBPaper00001926

Genes expressed here: WBPaper00040986 (20):
- C25D7.10 (TPT domain-containing protein)
- ceh-21 (Homeobox protein ceh-21)
- ceh-41 (Homeobox domain-containing protein)
- ceh-43 (Homeobox domain-containing protein;Homeobox protein ceh-43)
- dhhc-10 (Palmitoyltransferase)
- die-1 (C2H2-type domain-containing protein)
- dsl-1 (Delta-like protein dsl-1)
- egl-5 (Homeobox protein egl-5)
- eor-1 (C2H2-type domain-containing protein;Zinc finger protein)
- gadr-1 (pseudo)
- lin-26 (Transcription factor lin-26)
- madf-10 (MADF domain-containing protein)
- moe-3 (CCCH-type zinc finger protein moe-3)
- nhr-23 (Nuclear hormone receptor family member nhr-23)
- pbrm-1 (Bromo domain-containing protein;HMG box domain-containing protein)
- saeg-2 (Suppressor of activated egl-4 protein 2)
- sdz-28 (BTB domain-containing protein)
- sup-37 (C2H2-type domain-containing protein)
- swsn-7 (ARID domain-containing protein;SWI/SNF chromatin remodeling complex subunit swsn-7)
- T22C8.3 (C2H2-type domain-containing protein)

Identifier: WBbt:0005938
Parent terms: is a embryonic cell
